urinary schistosomiasis
Xenopus tropicalis, Alliance of Genome Resources disease annotations

A schistosomiasis that involves parasitic infection of the urinary tract caused by a digenetic trematode Schistosoma haematobium causing cystitis, ureteritis, fibrosis of the bladder and haematuria, which can progress to bladder cancer.

Identifier: DOID:1394
Synonyms: bladder schistosomiasis; cystitis with bilharziasis; schistosoma haematobium; schistosoma hematobium infection; Schistosoma hematobium infectious disease; schistosomiasis due to schistosoma haematobium
Parent terms: is a urinary tract infection; is a schistosomiasis; is a bladder disease
Evidence codes: IEA electronic annotation

Associated genes (2):
- ctla4 (cytotoxic T-lymphocyte associated protein 4): implicated via orthology, IEA based on CTLA4 (Hsa)
- stat6 (signal transducer and activator of transcription 6): implicated via orthology, IEA based on STAT6 (Hsa)
